Organism: Canis lupus familiaris
Source: Gene Ontology annotations
Aspect: biological process
Evidence codes: IEA electronic annotation

Genes annotated directly (1):
- TARBP2 (TARBP2 subunit of RISC loading complex): involved in, IEA

GO term: negative regulation of defense response to virus by host
Any host process that results in the inhibition of antiviral immune response mechanisms, thereby facilitating viral replication. The host is defined as the larger of the organisms involved in a symbiotic interaction.
Identifier: GO:0050689
Synonyms: down regulation of antiviral response by host; down-regulation of antiviral response by host; downregulation of antiviral response by host; negative regulation by host of antiviral response; negative regulation of antiviral response by host
Parent terms: is a negative regulation of defense response to virus; is a regulation of defense response to virus by host
